# LIN52

Organism: Homo sapiens
Source: miEAA, NPInter mature

microRNAs (36):
- hsa-miR-1203
- hsa-miR-1305
- hsa-miR-1306-3p
- hsa-miR-138-2-3p
- hsa-miR-139-3p
- hsa-miR-144-3p
- hsa-miR-146a-3p
- hsa-miR-146b-3p
- hsa-miR-154-3p
- hsa-miR-1912-3p
- hsa-miR-29b-2-5p
- hsa-miR-302a-3p
- hsa-miR-302b-3p
- hsa-miR-302c-3p
- hsa-miR-302d-3p
- hsa-miR-302e
- hsa-miR-3136-5p
- hsa-miR-3157-5p
- hsa-miR-3160-3p
- hsa-miR-363-3p
- hsa-miR-372-3p
- hsa-miR-373-3p
- hsa-miR-4290
- hsa-miR-4458
- hsa-miR-4500
- hsa-miR-487a-3p
- hsa-miR-494-3p
- hsa-miR-517b-3p
- hsa-miR-520a-3p
- hsa-miR-520b-3p
- hsa-miR-520c-3p
- hsa-miR-520d-3p
- hsa-miR-520e-3p
- hsa-miR-558
- hsa-miR-582-3p
- hsa-miR-708-3p
